Gene list: juvenile myelomonocytic leukemia
Species: Homo sapiens
Database: Harmonizome dataset DISEASES Text-mining Gene-Disease Association Evidence Scores
Description: OMIM mapping confirmed by DO. [SN]. (Human Disease Ontology, DOID_0050458)
Set type: disease
Association: gene-disease associations from automated text-mining of biomedical literature
Measurement: association by text-mining

Genes (77):
- PTPN11 (protein tyrosine phosphatase non-receptor type 11)
- NF1 (neurofibromin 1)
- CSF2 (colony stimulating factor 2)
- KRAS (KRas proto-oncogene, GTPase)
- NRAS (NRAS proto-oncogene, GTPase)
- HRAS (HRas proto-oncogene, GTPase)
- PTPN3 (protein tyrosine phosphatase non-receptor type 3)
- RASA4 (RAS p21 protein activator 4)
- CSF2RA (colony stimulating factor 2 receptor subunit alpha)
- NACA3P (NACA family member 3, pseudogene)
- SETBP1 (SET binding protein 1)
- DOCK6 (dedicator of cytokinesis 6)
- SAMD9L (sterile alpha motif domain containing 9 like)
- POLR3G (RNA polymerase III subunit G)
- SHOC2 (SHOC2 leucine rich repeat scaffold protein)
- GAB2 (GRB2 associated binding protein 2)
- PDGFRB (platelet derived growth factor receptor beta)
- CBL (Cbl proto-oncogene)
- NACA (nascent polypeptide associated complex subunit alpha)
- SIPA1 (signal-induced proliferation-associated 1)
- CAND1 (cullin associated and neddylation dissociated 1)
- ARHGAP26 (Rho GTPase activating protein 26)
- SON (SON DNA and RNA binding protein)
- PTPRT (protein tyrosine phosphatase receptor type T)
- JAK2 (Janus kinase 2)
- PTS (6-pyruvoyltetrahydropterin synthase)
- SAMD9 (sterile alpha motif domain containing 9)
- RUNX1 (RUNX family transcription factor 1)
- TET2 (tet methylcytosine dioxygenase 2)
- RARS1 (arginyl-tRNA synthetase 1)
- FIP1L1 (factor interacting with PAPOLA and CPSF1)
- FGFR1 (fibroblast growth factor receptor 1)
- SRSF2 (serine and arginine rich splicing factor 2)
- U2AF1 (U2 small nuclear RNA auxiliary factor 1)
- SRC (SRC proto-oncogene, non-receptor tyrosine kinase)
- CD34 (CD34 molecule)
- FLT3 (fms related receptor tyrosine kinase 3)
- PDGFRA (platelet derived growth factor receptor alpha)
- NID2 (nidogen 2)
- HOXA11 (homeobox A11)
- GATA2 (GATA binding protein 2)
- SPRED1 (sprouty related EVH1 domain containing 1)
- CD207 (CD207 molecule)
- SOS1 (SOS Ras/Rac guanine nucleotide exchange factor 1)
- MLLT3 (MLLT3 super elongation complex subunit)
- GMPS (guanosine monophosphate synthase)
- DNMT3A (DNA methyltransferase 3 alpha)
- DUSP1 (dual specificity phosphatase 1)
- PRKN (parkin RBR E3 ubiquitin protein ligase)
- MIR183 (microRNA 183)
- ZHX2 (zinc fingers and homeoboxes 2)
- PTPN13 (protein tyrosine phosphatase non-receptor type 13)
- INPP5D (inositol polyphosphate-5-phosphatase D)
- IRF2 (interferon regulatory factor 2)
- TCIRG1 (T cell immune regulator 1, ATPase H+ transporting V0 subunit a3)
- PIK3R1 (phosphoinositide-3-kinase regulatory subunit 1)
- KDM6A (lysine demethylase 6A)
- ATP6V0A2 (ATPase H+ transporting V0 subunit a2)
- AKT1 (AKT serine/threonine kinase 1)
- HBG2 (hemoglobin subunit gamma 2)
- BCL11A (BCL11 transcription factor A)
- MX1 (MX dynamin like GTPase 1)
- PSMA7 (proteasome 20S subunit alpha 7)
- REL (REL proto-oncogene, NF-kB subunit)
- MATK (megakaryocyte-associated tyrosine kinase)
- CEBPB (CCAAT enhancer binding protein beta)
- ETS2 (ETS proto-oncogene 2, transcription factor)
- NUP98 (nucleoporin 98 and 96 precursor)
- HBB (hemoglobin subunit beta)
- LMO2 (LIM domain only 2)
- ROCK1 (Rho associated coiled-coil containing protein kinase 1)
- GP1BA (glycoprotein Ib platelet subunit alpha)
- MRC1 (mannose receptor C-type 1)
- CREB1 (cAMP responsive element binding protein 1)
- RUNX1T1 (RUNX1 partner transcriptional co-repressor 1)
- ARHGEF1 (Rho guanine nucleotide exchange factor 1)
- ASXL1 (ASXL transcriptional regulator 1)
